# neutrophil clearance

Organism: Homo sapiens
Source: Gene Ontology annotations
Aspect: biological process
Evidence codes: IDA direct assay; IEA electronic annotation; IMP mutant phenotype; ISS sequence or structural similarity

The selective elimination of senescent neutrophils from the body by autoregulatory mechanisms.

Genes annotated directly (3):
- ANXA1 (annexin A1): involved in, IMP (occurs in bone marrow cell) PMID:21957127
- HMGB1 (high mobility group box 1): involved in, IDA PMID:18768881
- XKR8 (XK related 8): involved in, ISS; IEA

Identifier: GO:0097350
Parent terms: is a apoptotic cell clearance; part of neutrophil homeostasis
